Gene list: SHD
Species: Homo sapiens
Database: Harmonizome dataset Pathway Commons Protein-Protein Interactions
Description: Src homology 2 domain containing transforming protein D.  (NCBI Entrez Gene Database, 56961)
Link: http://www.ncbi.nlm.nih.gov/gene/56961
Set type: interacting protein
Association: protein-protein associations from low-throughput or high-throughput protein-protein interaction data
Measurement: association by data aggregation

Genes (468):
ABI1 ABL1 ABR ACAP2 ACSF2 ADRM1 AGK ANAPC7 ANKFY1 ANXA6 ANXA9 AP1S1 AP2A1 AP2A2 AP2B1 AP2M1 AP3B1 AP3D1 AP3M1 AP3S1 APPL2 ARAF ARAP3 ARCN1 ARF6
ARFGEF1 ARFGEF2 ARFRP1 ARHGAP1 ARHGAP17 ARHGAP18 ARHGAP8 ARHGEF1 ARHGEF10L ARHGEF2 ARHGEF26 ARL15 ARL2 ARL5A ARL6IP1 ARL8B ATG3 ATP6V0C ATP6V1A ATP6V1B2 ATP6V1C2 ATP6V1D ATP6V1E1 ATP6V1H ATR
BAIAP2 BCAP31 BIN1 BLOC1S1 BLOC1S2 BLOC1S4 BNIP1 CAB39 CALM1 CALR CASK CDC23 CDC42 CDC42BPB CDC42BPG CDC42SE2 CDIPT CDK1 CDK11A CDK5 CHEK1 CHMP6 CHP1 CIB1 CISD2
CKAP5 CLASP2 CLCN7 CLN5 CLPB CLTA COG3 COG4 COG5 COPB1 COPB2 COPE COPZ1 CPLX1 CSNK1D CSNK2A2 CTSA CUX1 DCTN2 DGKQ DIAPH1 DNM1L DOCK1 DOCK5 DOP1B
DTNBP1 DUSP3 DYNC1I2 DYNC1LI1 DYNC1LI2 DYNLL1 DYNLRB1 ECSIT EGFR EHD1 EHD4 ELMO3 EPB41L2 EPB41L5 EPHB2 ERBB3 ERBIN ERGIC1 ERGIC2 ERLIN2 EXOC1 EXOC2 EXOC3 EXOC4 EXOC5
EXOC6 EXOC7 EXOC8 EXPH5 FERMT1 FGD3 FGD4 FIG4 FLII FNBP1L GADD45GIP1 GALC GAPVD1 GBA1 GBF1 GDI2 GM2A GNA11 GNAQ GOLGA7 GOLIM4 GOLPH3 GOLPH3L GOLT1B GOPC
GOSR1 GOSR2 GPRC5A GRTP1 GSK3B GTPBP1 HAUS1 HAUS3 HAX1 HGS HIP1 HIP1R HLA-B HOOK1 HOOK2 HTT ILK IRF9 IST1 ITPK1 JAK1 KHDRBS1 KIF11 KIF5B KLC1
KLC2 KLC4 KNTC1 LAMP1 LAMP2 LAMTOR3 LANCL1 LEMD3 LIN7C LRBA LSG1 LYN MAD2L1 MAP1S MAP2K2 MAP2K3 MAP2K4 MAPK1 MAPK13 MAPK14 MAPK3 MAPK8 MAPKAPK2 MCM2 MET
MOB1B MON2 MOSPD2 MTOR MVB12A MVP MYO6 MYOF NAAA NAGLU NAPA NAPG NCAPG NCSTN NEDD1 NEK6 NEK9 NEU1 NF1 NF2 NIBAN2 NKIRAS2 NRAS NSF NUDC
OSBP OSBPL11 OSBPL3 OSBPL8 OXSR1 PACSIN2 PCTP PCYOX1 PDCD4 PDS5A PDS5B PDZD8 PGAM5 PHLDA2 PHLDA3 PICK1 PIK3R1 PIK3R4 PITPNA PITPNM1 PLA2G4A PLEK2 PLEKHA1 PLEKHF2 PLIN3
PMF1 PPM1B PPP1CA PPP2R1B PPP2R2A PPT1 PRKAA1 PRKAB1 PRKAG1 PRKAR2A PRKDC PSAP PSEN1 PTK2 PTK2B PTP4A1 PTPN1 PTPN6 PTPN9 RAB13 RAB18 RAB1A RAB1B RAB20 RAB21
RAB25 RAB2A RAB35 RAB3GAP2 RAB43 RAB5A RAB5B RAB7A RAB8A RAB9A RABL2A RAC1 RALA RALB RANBP1 RANGAP1 RAP1A RAP1GDS1 RAP2B RB1 RBX1 REPS1 RHEB RHOA RHOF
RHOG RHOT1 RHOT2 RIC8A RIN1 RINT1 RMND1 ROCK1 RPS6KA1 RPS6KA3 RPS6KA4 RPS6KA5 RRAS RRAS2 RSU1 RUFY1 SACM1L SCAMP1 SCAMP2 SCAMP3 SCAMP4 SCARB2 SCFD2 SCYL1 SDF4
SEC22B SEC31A SEC61A1 SEC61B SEC61G SEL1L SELENBP1 SEPTIN10 SEPTIN11 SEPTIN2 SEPTIN7 SEPTIN8 SEPTIN9 SFT2D2 SGK3 SH2D3A SH3BP1 SH3GL2 SH3GLB1 SH3GLB2 SIGMAR1 SKP1 SLC30A9 SMAD2 SMAD4
SMC1A SMC3 SMC4 SNAP23 SNAP29 SNAPIN SNF8 SNTB2 SNX1 SNX12 SNX13 SNX14 SNX15 SNX17 SNX2 SNX27 SNX3 SNX4 SNX5 SNX6 SNX7 SNX8 SNX9 SPC25 STAM
STARD7 STAT1 STAT3 STAT5A STAT5B STAT6 STEAP3 STK38 STK39 STOML2 STX12 STX17 STX18 STX3 STX4 STX5 STX7 STXBP2 STXBP3 SYK SYNJ2BP TAGLN2 TAOK1 TAOK3 TAP1
TAP2 TBC1D1 TBC1D10B TBC1D15 TBC1D17 TBC1D4 TBC1D9B TELO2 TGFBRAP1 TJP2 TLN1 TM9SF1 TMED1 TNFAIP8 TNK1 TRAPPC3 TRAPPC4 TRAPPC5 TRIM28 TRIP4 TSC1 TSG101 TTC19 TTI1 TUBGCP2
TXLNA UNC93B1 URGCP USE1 USO1 USP9X VAC14 VAMP3 VAPA VAPB VASP VPS11 VPS16 VPS18 VPS25 VPS26A VPS28 VPS29 VPS33A VPS33B VPS35 VPS36 VPS37B VPS39 VPS45
VPS51 VPS52 VRK1 VTA1 WASH2P WASHC4 WASHC5 WDFY1 WDFY3 WLS XPO4 XPO7 XPOT YIF1A YKT6 ZFPL1 ZW10 ZWILCH
